Relations of Homo sapiens KRT6C in curated interaction databases, through Pathway Commons

KRT6C interacts with ACE2 (BioGRID) [PMID 36057605]; ACTN3 (IntAct/BioGRID) [PMID 32296183]; CBL (BioGRID) [PMID 19380743]; CFTR (IntAct) [PMID 31324722, 36012204]; CHD3 (BioGRID) [PMID 28977666]; CHD4 (BioGRID) [PMID 28977666]; COPS5 (IntAct/BioGRID) [PMID 21145461]; CUL1 (IntAct/BioGRID) [PMID 21145461]; CUL2 (IntAct/BioGRID) [PMID 21145461]; CUL7 (BioGRID) [PMID 24711643]; DDX39B (BioGRID) [PMID 32989256]; EFTUD2 (BioGRID) [PMID 28515276]; EIF3F (BioGRID) [PMID 31527668]; EZH2 (BioGRID) [PMID 36517590]; FBXL6 (BioGRID) [PMID 32576198]; FBXO7 (BioGRID) [PMID 27503909]; FURIN (IntAct/BioGRID) [PMID 30021884]; GABARAP (IntAct) [PMID 20562859]; GABARAPL1 (IntAct) [PMID 20562859]; GABARAPL2 (IntAct) [PMID 20562859]; GOLGA2 (IntAct/BioGRID) [PMID 25416956]; HERC2 (IntAct) [PMID 29426014]; HEXIM1 (BioGRID) [PMID 29845934]; HIF1AN (IntAct) [PMID 29426014]; HNRNPA1 (BioGRID) [PMID 25324306].
KRT6C interacts with INPPL1 (BioGRID) [PMID 19380743]; IQCB1 (BioGRID) [PMID 21565611]; KIFC3 (IntAct/BioGRID) [PMID 25416956, 32296183]; KRT13 (IntAct/BioGRID) [PMID 25416956]; KRT14 (IntAct/BioGRID) [PMID 32296183]; KRT15 (IntAct/BioGRID) [PMID 25416956]; KRT16 (IntAct/BioGRID) [PMID 32296183]; KRT17 (BioGRID) [PMID 29859926]; KRT18 (IntAct/BioGRID) [PMID 30021884, 32296183]; KRT19 (IntAct/BioGRID) [PMID 32296183]; KRT24 (IntAct/BioGRID) [PMID 32296183]; KRT25 (IntAct/BioGRID) [PMID 32296183]; KRT26 (IntAct/BioGRID) [PMID 32296183]; KRT27 (IntAct/BioGRID) [PMID 32296183]; KRT31 (IntAct/BioGRID) [PMID 25416956, 32296183]; KRT33B (IntAct/BioGRID) [PMID 32296183]; KRT34 (IntAct/BioGRID) [PMID 32296183]; KRT35 (IntAct/BioGRID) [PMID 32296183]; KRT36 (IntAct/BioGRID) [PMID 32296183]; KRT37 (IntAct/BioGRID) [PMID 32296183]; KRT38 (IntAct/BioGRID) [PMID 25416956, 32296183]; KRT40 (IntAct/BioGRID) [PMID 25416956, 32296183]; LARP7 (BioGRID) [PMID 26725010, 29845934]; LATS1 (BioGRID) [PMID 35941108]; MAGI1 (IntAct) [PMID 28514442].
KRT6C interacts with MEIKIN (IntAct/BioGRID) [PMID 30021884]; MEPCE (BioGRID) [PMID 29845934]; NCBP3 (IntAct) [PMID 26382858]; NF2 (IntAct) [PMID 28514442]; PALS1 (IntAct) [PMID 28514442]; PATJ (IntAct) [PMID 28514442]; PDLIM7 (IntAct) [PMID 28514442]; PIK3R2 (BioGRID) [PMID 19380743]; PLEC (IntAct/BioGRID) [PMID 30021884]; RNF208 (BioGRID) [PMID 31862882]; RPH3AL (IntAct/BioGRID) [PMID 30021884]; SMARCB1 (IntAct/BioGRID) [PMID 27229929]; TFIP11 (IntAct/BioGRID) [PMID 25416956]; TP63 (IntAct/BioGRID) [PMID 20085233]; TPI1 (BioGRID) [PMID 35509067]; TRIM54 (IntAct/BioGRID) [PMID 25416956, 32296183]; TRIM67 (BioGRID) [PMID 36215168]; TRIM7 (BioGRID) [PMID 32853985]; WWC1 (IntAct) [PMID 28514442].